Gene list: PMC3082499__F5
Species: Homo sapiens
Database: Harmonizome dataset PFOCR Pathway Figure Associations 2023
Description: Anti-apoptotic mechanisms of Akt (Pathway Figure Optical Character Recognition, )
Study: PMC3082499
Link: https://pfocr.wikipathways.org/figures/PMC3082499__F5.html
Set type: pathway

Genes (7):
MTOR, MDM2, TSC2, BAX, RHEB, TSC1, BAD
